Transcription factor: EZH2 (enhancer of zeste 2 polycomb repressive complex 2 subunit) (part 3 of 4)
Species: Homo sapiens
Database: TFLink, small- and large-scale evidence

Targets, continued:
MORN4 MORN5 MOS MOSMO MOSPD2 MOSPD3 MOV10 MOV10L1 MOXD1 MPC1 MPC1L MPC2 MPDU1 MPDZ MPEG1 MPG MPHOSPH10 MPHOSPH6 MPHOSPH8 MPI MPLKIP MPND MPO MPP1 MPP2
MPP3 MPP4 MPP7 MPPE1 MPPED1 MPPED2 MPRIP MPST MPV17 MPV17L MPV17L2 MPZ MPZL1 MPZL2 MPZL3 MR1 MRAP2 MRAS MRC1 MRC2 MRE11 MRFAP1 MRFAP1L1 MRGBP MRGPRE
MRGPRF MRGPRG MRGPRX1 MRGPRX2 MRGPRX4 MRM1 MRM3 MRNIP MRO MROH1 MROH2A MROH2B MROH5 MROH6 MROH7 MROH8 MROH9 MRPL1 MRPL10 MRPL11 MRPL12 MRPL13 MRPL14 MRPL15 MRPL16
MRPL17 MRPL18 MRPL19 MRPL2 MRPL20 MRPL21 MRPL22 MRPL24 MRPL28 MRPL3 MRPL30 MRPL32 MRPL33 MRPL35 MRPL36 MRPL37 MRPL39 MRPL4 MRPL40 MRPL41 MRPL42 MRPL44 MRPL46 MRPL47 MRPL48
MRPL49 MRPL50 MRPL51 MRPL52 MRPL53 MRPL54 MRPL55 MRPL57 MRPL58 MRPL9 MRPS10 MRPS11 MRPS12 MRPS14 MRPS15 MRPS16 MRPS17 MRPS18A MRPS18B MRPS18C MRPS2 MRPS21 MRPS22 MRPS23 MRPS24
MRPS25 MRPS26 MRPS27 MRPS28 MRPS30 MRPS31 MRPS33 MRPS34 MRPS35 MRPS5 MRPS6 MRPS7 MRPS9 MRRF MRS2 MRTFA MRTFB MRTO4 MS4A1 MS4A10 MS4A13 MS4A14 MS4A15 MS4A18 MS4A2
MS4A3 MS4A4E MS4A5 MS4A6A MS4A6E MS4A7 MS4A8 MSANTD2 MSANTD3 MSANTD4 MSC MSGN1 MSH2 MSH4 MSH5 MSH6 MSI1 MSI2 MSL1 MSL2 MSL3 MSLN MSLNL MSMB MSMO1
MSMP MSR1 MSRA MSRB1 MSRB3 MSS51 MST1 MSTO1 MSX1 MSX2 MT-ATP6 MT-ATP8 MT-CO1 MT-CO2 MT-CO3 MT-CYB MT-ND1 MT-ND2 MT-ND3 MT-ND4 MT-ND4L MT-ND5 MT-ND6 MT1A MT1B
MT1E MT1F MT1G MT1H MT1HL1 MT1M MT1X MT2A MT3 MTA1 MTA2 MTA3 MTAP MTARC1 MTARC2 MTBP MTCH1 MTCH2 MTCL1 MTCL2 MTCL3 MTCP1 MTDH MTERF1 MTERF3
MTERF4 MTF1 MTF2 MTFP1 MTFR1 MTFR1L MTFR2 MTG1 MTG2 MTHFD1 MTHFD1L MTHFD2 MTHFD2L MTHFS MTHFSD MTIF2 MTIF3 MTLN MTMR1 MTMR10 MTMR11 MTMR12 MTMR14 MTMR4 MTMR6
MTMR7 MTMR9 MTNAP1 MTNR1A MTNR1B MTO1 MTOR MTPN MTR MTRES1 MTREX MTRF1 MTRF1L MTRFR MTRNR2L1 MTRNR2L10 MTRNR2L11 MTRNR2L13 MTRNR2L4 MTRR MTSS1 MTSS2 MTTP MTURN MTUS1
MTUS2 MTX1 MTX2 MTX3 MUC1 MUC12 MUC13 MUC15 MUC16 MUC17 MUC19 MUC20 MUC21 MUC22 MUC3A MUC4 MUC5AC MUC5B MUC6 MUC7 MUCL1 MUL1 MUS81 MUSK MUSTN1
MUTYH MVB12A MVB12B MVD MVK MVP MX1 MX2 MXD1 MXD3 MXD4 MXI1 MXRA5 MXRA7 MXRA8 MYADM MYADML2 MYB MYBL1 MYBL2 MYBPC1 MYBPC2 MYBPH MYBPHL MYC
MYCBP MYCBP2 MYCBPAP MYCL MYCN MYCT1 MYD88 MYDGF MYEF2 MYEOV MYF5 MYF6 MYG1 MYH1 MYH10 MYH11 MYH13 MYH14 MYH2 MYH3 MYH4 MYH6 MYH7 MYH7B MYH8
MYH9 MYL1 MYL10 MYL11 MYL12A MYL12B MYL2 MYL3 MYL4 MYL5 MYL6 MYL6B MYL9 MYLIP MYLK MYLK3 MYLK4 MYMK MYNN MYO10 MYO15A MYO15B MYO16 MYO18A MYO18B
MYO1A MYO1B MYO1C MYO1D MYO1E MYO1F MYO1G MYO1H MYO3A MYO3B MYO5A MYO5B MYO5C MYO6 MYO7A MYO7B MYO9A MYO9B MYOC MYOCD MYOCOS MYOD1 MYOF MYOG MYOM1
MYOM2 MYOM3 MYORG MYOT MYOZ3 MYPN MYPOP MYRF MYRIP MYSM1 MYT1 MYT1L MYZAP MZB1 MZF1 MZT1 MZT2A MZT2B N4BP2 N4BP2L1 N4BP2L2 N4BP3 NAA15 NAA16 NAA20
NAA25 NAA30 NAA35 NAA38 NAA40 NAA50 NAA60 NAA80 NAAA NAALAD2 NAALADL1 NAALADL2 NAB1 NAB2 NABP1 NABP2 NACAD NACC1 NACC2 NADK NADK2 NADSYN1 NAE1 NAF1 NAGA
NAGK NAGLU NAGS NAIF1 NAIP NALCN NALF1 NALF2 NAMPT NANOG NANOS1 NANOS2 NANOS3 NANP NANS NAP1L1 NAP1L2 NAP1L3 NAP1L4 NAP1L6P NAPA NAPEPLD NAPG NAPRT NAPSA
NARF NARS1 NARS2 NASP NAT10 NAT14 NAT16 NAT9 NATD1 NAV1 NAV2 NAV3 NAXD NAXE NBAS NBEA NBEAL1 NBEAL2 NBL1 NBN NBPF1 NBPF11 NBPF12 NBPF15 NBPF3
NBPF9 NBR1 NCALD NCAM1 NCAM2 NCAN NCAPD2 NCAPD3 NCAPG NCAPG2 NCAPH NCAPH2 NCBP1 NCBP2 NCBP2AS2 NCBP2L NCBP3 NCCRP1 NCDN NCEH1 NCF2 NCK1 NCK2 NCKAP1 NCKAP1L
NCKAP5 NCKAP5L NCKIPSD NCLN NCMAP NCOA1 NCOA2 NCOA3 NCOA4 NCOA5 NCOA6 NCOA7 NCOR1 NCOR2 NCR2 NCR3LG1 NCS1 NCSTN NDC80 NDEL1 NDFIP1 NDFIP2 NDNF NDP NDRG1
NDRG2 NDRG3 NDRG4 NDST1 NDST2 NDST3 NDST4 NDUFA1 NDUFA10 NDUFA11 NDUFA12 NDUFA13 NDUFA2 NDUFA3 NDUFA5 NDUFA6 NDUFA7 NDUFA8 NDUFA9 NDUFAB1 NDUFAF1 NDUFAF2 NDUFAF3 NDUFAF4 NDUFAF5
NDUFAF6 NDUFAF7 NDUFAF8 NDUFB1 NDUFB10 NDUFB11 NDUFB2 NDUFB3 NDUFB4 NDUFB5 NDUFB6 NDUFB7 NDUFB8 NDUFB9 NDUFC1 NDUFC2 NDUFC2-KCTD14 NDUFS1 NDUFS2 NDUFS3 NDUFS4 NDUFS5 NDUFS6 NDUFS7 NDUFV1
NDUFV3 NEB NEBL NECAB1 NECAB2 NECAB3 NECAP2 NECTIN1 NECTIN2 NECTIN3 NECTIN4 NEDD1 NEDD4 NEDD4L NEDD8 NEDD8-MDP1 NEFH NEFL NEFM NEGR1 NEIL1 NEIL3 NEK1 NEK10 NEK11
NEK2 NEK3 NEK4 NEK5 NEK6 NEK7 NEK8 NEK9 NELFA NELFB NELL1 NELL2 NEMF NEMP1 NEMP2 NENF NEO1 NES NET1 NETO1 NETO2 NEURL1 NEURL1B NEURL2 NEURL3
NEURL4 NEUROD1 NEUROD2 NEUROD4 NEUROD6 NEUROG1 NEUROG2 NEUROG3 NEXN NF1 NF2 NFAM1 NFASC NFAT5 NFATC1 NFATC2 NFATC2IP NFATC3 NFATC4 NFE2 NFE2L1 NFE2L2 NFE2L3 NFIA NFIB
NFIC NFIL3 NFIX NFKB1 NFKB2 NFKBIA NFKBIB NFKBID NFKBIE NFKBIL1 NFKBIZ NFRKB NFS1 NFU1 NFX1 NFXL1 NFYA NFYB NFYC NGB NGDN NGEF NGF NGFR NGLY1
NGRN NHEJ1 NHERF2 NHERF4 NHLH2 NHLRC1 NHLRC2 NHLRC3 NHLRC4 NHP2 NHS NHSL1 NHSL2 NHSL3 NIBAN1 NIBAN2 NIBAN3 NICN1 NICOL1 NID1 NID2 NIF3L1 NIFK NIM1K NIN
NINJ1 NINJ2 NINL NIP7 NIPA1 NIPA2 NIPAL1 NIPAL2 NIPAL3 NIPAL4 NIPBL NIPSNAP2 NIPSNAP3A NIPSNAP3B NISCH NIT1 NIT2 NKAIN1 NKAIN2 NKAIN3 NKAIN4 NKAP NKAPD1 NKAPL NKD1
NKD2 NKG7 NKIRAS1 NKIRAS2 NKPD1 NKRF NKTR NKX1-1 NKX1-2 NKX2-1 NKX2-2 NKX2-3 NKX2-4 NKX2-5 NKX2-6 NKX2-8 NKX3-1 NKX3-2 NKX6-1 NKX6-2 NKX6-3 NLE1 NLGN1 NLGN2 NLGN4X
NLGN4Y NLK NLN NLRC3 NLRC5 NLRP1 NLRP10 NLRP11 NLRP12 NLRP13 NLRP14 NLRP2 NLRP3 NLRP4 NLRP5 NLRP6 NLRP8 NLRP9 NLRX1 NMB NMBR NMD3 NME1 NME2 NME3
NME4 NME5 NME6 NME7 NME8 NME9 NMI NMNAT1 NMNAT2 NMNAT3 NMRK1 NMRK2 NMS NMT1 NMU NMUR1 NNAT NNMT NNT NOAZFP NOB1 NOBOX NOC2L NOC3L NOC4L
NOCT NOD1 NOD2 NODAL NOG NOL10 NOL11 NOL3 NOL4 NOL4L NOL6 NOL7 NOL8 NOL9 NOLC1 NOM1 NONO NOP10 NOP14 NOP16 NOP2 NOP53 NOP56 NOP58 NOP9
NOPCHAP1 NOS1 NOS1AP NOS2 NOS3 NOSIP NOSTRIN NOTCH1 NOTCH2 NOTCH3 NOTCH4 NOTO NOTUM NOVA1 NOVA2 NOX3 NOX4 NOX5 NOXA1 NOXO1 NPAP1 NPAS1 NPAS2 NPAS3 NPAS4
NPAT NPB NPBWR1 NPBWR2 NPC1 NPC1L1 NPC2 NPDC1 NPEPL1 NPFF NPFFR1 NPFFR2 NPHP1 NPHP3 NPHP4 NPHS1 NPHS2 NPIPB2 NPIPB7 NPIPB8 NPL NPLOC4 NPM1 NPM2 NPNT
NPPB NPPC NPR1 NPR2 NPR3 NPRL2 NPRL3 NPS NPSR1 NPTX1 NPTX2 NPTXR NPVF NPW NPY NPY1R NPY2R NPY5R NQO1 NQO2 NR0B1 NR0B2 NR1D2 NR1H2 NR1H4
NR1I2 NR1I3 NR2C1 NR2C2 NR2C2AP NR2E1 NR2E3 NR2F1 NR2F2 NR2F6 NR3C1 NR3C2 NR4A1 NR4A2 NR4A3 NR5A1 NR5A2 NR6A1 NRAP NRARP NRAS NRBF2 NRBP1 NRBP2 NRCAM
NRDC NRDE2 NREP NRF1 NRG1 NRG2 NRG3 NRG4 NRGN NRIP1 NRIP2 NRIP3 NRK NRL NRM NRN1 NRN1L NRP1 NRP2 NRROS NRSN1 NRSN2 NRTN NRXN1 NRXN2
NRXN3 NSA2 NSD1 NSD2 NSD3 NSDHL NSG1 NSG2 NSL1 NSMAF NSMCE1 NSMCE2 NSMCE3 NSMCE4A NSUN2 NSUN3 NSUN6 NSUN7 NT5C NT5C1A NT5C2 NT5C3A NT5C3B NT5DC1 NT5DC2
NT5DC3 NT5E NT5M NTAQ1 NTF3 NTF4 NTHL1 NTM NTMT1 NTMT2 NTN1 NTN3 NTN4 NTNG1 NTNG2 NTPCR NTRK1 NTRK2 NTRK3 NTS NTSR1 NTSR2 NUAK1 NUB1 NUBP2
NUBPL NUCB2 NUCKS1 NUCLEOLIN NUDC NUDCD1 NUDCD2 NUDCD3 NUDT1 NUDT10 NUDT11 NUDT12 NUDT13 NUDT14 NUDT15 NUDT16 NUDT16L1 NUDT17 NUDT18 NUDT19 NUDT2 NUDT21 NUDT3 NUDT4 NUDT4B
NUDT5 NUDT6 NUDT8 NUDT9 NUF2 NUFIP1 NUFIP2 NUGGC NUMA1 NUMB NUMBL NUP107 NUP133 NUP153 NUP155 NUP160 NUP188 NUP205 NUP210 NUP210L NUP214 NUP37 NUP42 NUP43 NUP50
NUP54 NUP58 NUP62 NUP62CL NUP85 NUP88 NUP93 NUP98 NUS1 NUSAP1 NUTF2 NUTM1 NVL NWD1 NWD2 NXF1 NXF5 NXN NXNL2 NXPE1 NXPE3 NXPH1 NXPH2 NXPH3 NXPH4
NXT1 NXT2 NYAP1 NYNRIN OAF OARD1 OAS3 OASL OAT OAZ1 OAZ2 OAZ3 OBI1 OBP2A OBP2B OBSCN OBSCN-AS1 OBSL1 OC90 OCA2 OCIAD1 OCIAD2 OCLN OCSTAMP ODAD1
ODAD2 ODAD3 ODAD4 ODAM ODAPH ODC1 ODF2 ODF2L ODF4 ODR4 OFD1 OGA OGDH OGDHL OGFOD1 OGFOD2 OGFOD3 OGFR OGFRL1 OGG1 OGN OGT OIP5 OLA1 OLFM1
OLFM2 OLFM3 OLFM4 OLFML1 OLFML2A OLFML2B OLFML3 OLIG1 OLIG2 OLIG3 OLR1 OMA1 OMG ONECUT1 ONECUT2 ONECUT3 OOSP1 OOSP2 OOSP4B OPA1 OPA3 OPALIN OPCML OPLAH OPN3
OPN4 OPN5 OPRD1 OPRK1 OPRL1 OPRM1 OPRPN OPTC OPTN OR10A5 OR10A6 OR10A7 OR10AG1 OR10G2 OR10G3 OR10G4 OR10H1 OR10H2 OR10H4 OR10H5 OR10J1 OR10J5 OR10K2 OR10P1 OR10T2
OR10V1 OR10X1 OR10Z1 OR11A1 OR11G2 OR11H6 OR11L1 OR12D2 OR13G1 OR14A2 OR14C36 OR14I1 OR1A1 OR1A2 OR1B1 OR1D2 OR1E1 OR1G1 OR1I1 OR1J1 OR1J2 OR1J4 OR1L1 OR1L3 OR1L6
OR1L8 OR1N1 OR1N2 OR1S1 OR2A12 OR2A25 OR2AE1 OR2AG2 OR2AJ1 OR2AP1 OR2AT4 OR2B11 OR2B6 OR2C1 OR2C3 OR2D2 OR2G2 OR2H1 OR2H2 OR2I1 OR2J2 OR2K2 OR2L5 OR2M4 OR2S2
OR2T10 OR2T12 OR2T33 OR2T4 OR2V1 OR2W3 OR2Y1 OR2Z1 OR3A1 OR3A2 OR3A3 OR4D1 OR4D2 OR4D6 OR4E1 OR4E2 OR4F6 OR4K1 OR4K2 OR4K5 OR4N5 OR4S1 OR51B2 OR51B4 OR51B5
OR51D1 OR51L1 OR51M1 OR51S1 OR51T1 OR52A1 OR52B2 OR52B4 OR52B6 OR52D1 OR52E5 OR52I2 OR56A3 OR56B1 OR5A1 OR5A2 OR5AU1 OR5B12 OR5B2 OR5B3 OR5BS1 OR5C1 OR5H14 OR5H15 OR5M3
OR5V1 OR6B2 OR6B3 OR6C1 OR6C4 OR6C65 OR6C68 OR6C70 OR6C74 OR6F1 OR6J1 OR6K2 OR6K3 OR6K6 OR6M1 OR6N1 OR6N2 OR6P1 OR6S1 OR6V1 OR6Y1 OR7A10 OR7A17 OR7A5 OR7C1
OR7C2 OR7D2 OR7G1 OR7G2 OR8D2 OR8D4 OR8H2 OR8K3 OR8S1 OR8U3 OR9A2 OR9A4 OR9G4 OR9I1 OR9K2 OR9Q1 OR9Q2 ORAI1 ORAI2 ORAI3 ORC2 ORC3 ORC4 ORC5 ORC6
ORM2 ORMDL1 ORMDL3 OS9 OSBP OSBP2 OSBPL10 OSBPL11 OSBPL1A OSBPL3 OSBPL5 OSBPL6 OSBPL8 OSBPL9 OSCAR OSCP1 OSER1 OSGEP OSGEPL1 OSGIN1 OSGIN2 OSMR OSR1 OSR2 OST4
OSTF1 OSTM1 OSTN OTC OTOA OTOF OTOG OTOL1 OTOP1 OTOP2 OTOP3 OTOR OTOS OTP OTUB1 OTUD1 OTUD3 OTUD4 OTUD6B OTUD7A OTUD7B OTULIN OTULINL OTX1 OTX2
OVCA2 OVCH1 OVGP1 OVOL1 OVOL2 OXA1L OXCT1 OXCT2 OXGR1 OXLD1 OXNAD1 OXR1 OXSM OXSR1 OXT OXTR P2RX2 P2RX4 P2RX5 P2RY1 P2RY12 P2RY13 P2RY14 P2RY2 P2RY6
P3H1 P3H2 P3H3 P3H4 P4HA1 P4HA2 P4HA3 P4HB P4HTM PA2G4 PAAF1 PAAT PABIR1 PABIR3 PABPC1 PABPC1L PABPC1L2A PABPC4 PABPC4L PABPN1 PABPN1L PACC1 PACRG PACRGL PACS1
PACS2 PACSIN1 PACSIN2 PACSIN3 PADI1 PADI2 PADI3 PADI4 PADI6 PAEP PAF1 PAFAH1B1 PAFAH1B2 PAFAH1B3 PAFAH2 PAG1 PAGE1 PAGE3 PAGE4 PAGE5 PAGR1 PAH PAICS PAIP1 PAIP2
PAIP2B PAK1 PAK1IP1 PAK2 PAK3 PAK4 PAK5 PAK6 PALB2 PALD1 PALLD PALM PALM2AKAP2 PALM3 PALMD PALS1 PALS2 PAM PAMR1 PAN2 PAN3 PANK1 PANK2 PANK3 PANK4
PANO1 PANX1 PANX2 PAOX PAPLN PAPOLA PAPOLB PAPOLG PAPPA PAPPA2 PAPSS1 PAPSS2 PAQR3 PAQR4 PAQR5 PAQR6 PAQR8 PAQR9 PARD3 PARD3B PARD6A PARD6B PARK7 PARL PARM1
PARN PARP1 PARP10 PARP11 PARP12 PARP14 PARP15 PARP16 PARP2 PARP3 PARP4 PARP6 PARP8 PARP9 PARPBP PARS2 PARVA PARVB PARVG PASD1 PASK PATE1 PATE2 PATE4 PATJ
PATL1 PATL2 PATZ1 PAWR PAX1 PAX2 PAX3 PAX4 PAX5 PAX6 PAX7 PAX8 PAX9 PAXBP1 PAXIP1 PAXX PBK PBLD PBOV1 PBRM1 PBX1 PBX3 PBX4 PBXIP1 PC
PCARE PCBD2 PCBP1 PCBP2 PCBP3 PCBP4 PCCA PCCB PCDH1 PCDH10 PCDH11X PCDH12 PCDH15 PCDH17 PCDH18 PCDH19 PCDH20 PCDH7 PCDH8 PCDH9 PCDHA13 PCDHAC1 PCDHAC2 PCDHB1 PCDHB12
PCDHB14 PCDHB16 PCDHB2 PCDHB3 PCDHB6 PCDHB8 PCDHGA1 PCDHGA10 PCDHGA11 PCDHGA12 PCDHGA2 PCDHGA5 PCDHGA6 PCDHGA7 PCDHGA8 PCDHGA9 PCDHGB1 PCDHGB2 PCDHGB3 PCDHGB6 PCDHGC3 PCDHGC4 PCDHGC5 PCED1A PCED1B
PCF11 PCGF1 PCGF2 PCGF3 PCGF5 PCGF6 PCID2 PCIF1 PCK1 PCLAF PCLO PCM1 PCMTD1 PCMTD2 PCNA PCNP PCNT PCNX1 PCNX2 PCNX3 PCNX4 PCOLCE PCOLCE2 PCP4 PCP4L1
PCSK1 PCSK1N PCSK2 PCSK4 PCSK5 PCSK6 PCSK9 PCYOX1 PCYOX1L PCYT1A PCYT1B PCYT2 PDAP1 PDC PDCD10 PDCD11 PDCD1LG2 PDCD2 PDCD2L PDCD4 PDCD6 PDCD6IP PDCD7 PDCL PDCL2
PDCL3 PDE10A PDE11A PDE12 PDE1A PDE1B PDE1C PDE2A PDE3A PDE3B PDE4A PDE4B PDE4C PDE4D PDE4DIP PDE5A PDE6A PDE6B PDE6C PDE6D PDE7A PDE7B PDE8A PDE8B PDE9A
PDF PDGFA PDGFB PDGFC PDGFD PDGFRA PDGFRB PDGFRL PDHA1 PDHB PDHX PDIA2 PDIA4 PDIA5 PDIA6 PDIK1L PDK1 PDK2 PDK3 PDK4 PDLIM1 PDLIM2 PDLIM3 PDLIM4 PDLIM5
PDLIM7 PDP1 PDPK1 PDPN PDRG1 PDS5A PDS5B PDSS1 PDSS2 PDX1 PDXK PDXP PDYN PDZD2 PDZD4 PDZD7 PDZD8 PDZD9 PDZK1 PDZK1IP1 PDZRN3 PDZRN4 PEAK1 PEAK3 PEAR1
PEBP1 PEBP4 PECAM1 PECR PEDS1 PEDS1-UBE2V1 PEF1 PEG10 PEG3 PELI1 PELI2 PELI3 PELO PELP1 PEMT PENK PEPD PER1 PER2 PER3 PERCC1 PERM1 PERP PES1 PET100
PET117 PEX1 PEX10 PEX11A PEX11B PEX11G PEX12 PEX13 PEX14 PEX19 PEX2 PEX26 PEX3 PEX39 PEX5 PEX5L PEX6 PEX7 PF4 PF4V1 PFDN1 PFDN2 PFDN4 PFDN5 PFKFB2
PFKFB3 PFKFB4 PFKL PFKM PFKP PFN1 PFN2 PFN3 PFN4 PGA3 PGA4 PGA5 PGAM2 PGAM5 PGAP1 PGAP2 PGAP3 PGAP4 PGAP6 PGBD1 PGBD2 PGBD3 PGBD4 PGBD5 PGBDF
PGCKA1 PGD PGF PGGHG PGGT1B PGK1 PGLS PGLYRP1 PGLYRP2 PGLYRP3 PGLYRP4 PGM1 PGM2 PGM2L1 PGM3 PGM5 PGP PGPEP1 PGPEP1L PGR PGRMC1 PGRMC2 PGS1 PHACTR1 PHACTR2
PHACTR3 PHACTR4 PHAF1 PHAX PHB1 PHB2 PHC1 PHC2 PHC3 PHETA1 PHETA2 PHF12 PHF13 PHF14 PHF19 PHF2 PHF20 PHF21A PHF21B PHF23 PHF24 PHF3 PHF5A PHF6 PHF7
PHF8 PHGDH PHIP PHKA2 PHKB PHKG2 PHLDA1 PHLDA2 PHLDA3 PHLDB1 PHLDB2 PHLDB3 PHLPP1 PHLPP2 PHOSPHO1 PHOSPHO2 PHOX2A PHOX2B PHPT1 PHRF1 PHTF1 PHTF2 PHYH PHYHD1 PHYHIP
PHYHIPL PHYKPL PI15 PI16 PI3 PI4K2A PI4KA PI4KB PIANP PIAS1 PIAS2 PIAS3 PIAS4 PIBF1 PICALM PID1 PIDD1 PIERCE1 PIERCE2 PIEZO1 PIEZO2 PIF1 PIGA PIGB PIGBOS1
PIGC PIGF PIGG PIGH PIGK PIGL PIGM PIGN PIGO PIGP PIGQ PIGS PIGT PIGX PIGY PIGZ PIH1D1 PIH1D2 PIK3AP1 PIK3C2A PIK3C2B PIK3C3 PIK3CA PIK3CB PIK3CD
PIK3CG PIK3IP1 PIK3R1 PIK3R2 PIK3R3 PIK3R4 PIK3R5 PIK3R6 PIKFYVE PILRA PILRB PIM1 PIM3 PIMREG PIN1 PINK1 PINLYP PINX1 PIP4K2A PIP4K2B PIP4K2C PIP4P1 PIP5K1A PIP5K1B PIP5K1C
PIP5KL1 PIPOX PIRT PISD PITHD1 PITPNA PITPNB PITPNC1 PITPNM1 PITPNM2 PITPNM3 PITRM1 PITX1 PITX2 PITX3 PIWIL2 PIWIL3 PIWIL4 PJA2 PJVK PKD1L2 PKD2 PKD2L1 PKD2L2 PKDCC
PKDREJ PKHD1 PKHD1L1 PKIA PKIB PKIG PKM PKMYT1 PKN1 PKN2 PKN3 PKNOX1 PKNOX2 PKP1 PKP2 PKP3 PKP4 PLA1A PLA2G12A PLA2G15 PLA2G2A PLA2G2C PLA2G2D PLA2G2F PLA2G3
PLA2G4B PLA2G4C PLA2G4D PLA2G4E PLA2G5 PLA2G7 PLA2R1 PLAA PLAAT1 PLAAT2 PLAAT3 PLAAT5 PLAC8 PLAC9 PLAG1 PLAGL1 PLAGL2 PLAT PLAU PLAUR PLB1 PLBD1 PLCB1 PLCB2 PLCB3
PLCB4 PLCD1 PLCD3 PLCD4 PLCG1 PLCG2 PLCH1 PLCH2 PLCL1 PLCL2 PLCXD1 PLCXD2 PLCXD3 PLCZ1 PLD1 PLD2 PLD3 PLD4 PLD5 PLD6 PLEC PLEK PLEK2 PLEKHA1 PLEKHA2
PLEKHA3 PLEKHA4 PLEKHA5 PLEKHA6 PLEKHA7 PLEKHA8 PLEKHB1 PLEKHB2 PLEKHD1 PLEKHF1 PLEKHF2 PLEKHG1 PLEKHG2 PLEKHG3 PLEKHG4 PLEKHG4B PLEKHG5 PLEKHG6 PLEKHG7 PLEKHH1 PLEKHH2 PLEKHH3 PLEKHM3 PLEKHN1 PLEKHO1
PLEKHO2 PLEKHS1 PLGRKT PLIN1 PLIN2 PLIN3 PLIN4 PLIN5 PLK1 PLK2 PLK3 PLK4 PLK5 PLLP PLOD1 PLOD2 PLOD3 PLP2 PLPBP PLPP1 PLPP2 PLPP3 PLPP4 PLPP5 PLPP6
PLPP7 PLPPR1 PLPPR2 PLPPR3 PLPPR4 PLPPR5 PLRG1 PLS1 PLS3 PLSCR1 PLSCR3 PLSCR4 PLSCR5 PLTP PLVAP PLXDC1 PLXDC2 PLXNA1 PLXNA2 PLXNA4 PLXNB1 PLXNB2 PLXNB3 PLXNC1 PLXND1
PM20D1 PM20D2 PMAIP1 PMEL PMEPA1 PMF1 PMIS2 PML PMP22 PMPCA PMPCB PMS1 PMS2 PNCK PNISR PNKD PNLIP PNLIPRP1 PNLIPRP2 PNMA1 PNMA2 PNMA3 PNMA6E PNMA6F PNMA8B
PNMA8C PNMT PNN PNO1 PNOC PNP PNPLA1 PNPLA3 PNPLA4 PNPLA5 PNPLA7 PNPLA8 PNPO PNPT1 PNRC1 PNRC2 POC1A POC1B POC1B-GALNT4 POC5 PODN PODNL1 PODXL PODXL2 POFUT2
POFUT3 POFUT4 POGK POGLUT1 POGLUT2 POGLUT3 POGZ POLA1 POLA2 POLB POLD1 POLD3 POLDIP2 POLDIP3 POLE POLE2 POLE3 POLE4 POLG POLG2 POLH POLI POLK POLL POLM
POLN POLQ POLR1A POLR1B POLR1C POLR1D POLR1E POLR1F POLR1G POLR2A POLR2B POLR2D POLR2E POLR2F POLR2G POLR2H POLR2I POLR2K POLR2L POLR2M POLR3A POLR3B POLR3C POLR3D POLR3E
POLR3F POLR3G POLR3GL POLR3H POLR3K POLRMT POM121L12 POM121L2 POMC POMGNT1 POMGNT2 POMK POMT1 POMT2 PON1 PON3 POP1 POP5 POP7 POPDC1 POPDC2 POPDC3 PORCN POSTN POT1
POU2AF1 POU2AF2 POU2AF3 POU2F1 POU2F2 POU2F3 POU3F1 POU3F2 POU3F3 POU3F4 POU4F1 POU4F2 POU4F3 POU6F1 POU6F2 PP2D1 PPA1 PPA2 PPAN PPARA PPARD PPARG PPARGC1A PPARGC1B PPAT
PPBP PPCDC PPCS PPDPF PPEF1 PPEF2 PPFIA1 PPFIA2 PPFIA3 PPFIA4 PPFIBP2 PPHLN1 PPIA PPIB PPIC PPID PPIE PPIF PPIG PPIH PPIL1 PPIL2 PPIL3 PPIL4 PPIL6
PPIP5K2 PPL PPM1A PPM1B PPM1D PPM1E PPM1F PPM1G PPM1H PPM1J PPM1K PPM1L PPM1M PPM1N PPME1 PPOX PPP1CB PPP1CC PPP1R12A PPP1R12B PPP1R12C PPP1R13B PPP1R13L PPP1R14A PPP1R14B
PPP1R14C PPP1R15A PPP1R15B PPP1R16A PPP1R16B PPP1R17 PPP1R18 PPP1R1A PPP1R1B PPP1R1C PPP1R2 PPP1R21 PPP1R26 PPP1R27 PPP1R35 PPP1R36 PPP1R37 PPP1R3A PPP1R3B PPP1R3C PPP1R3D PPP1R3E PPP1R3G PPP1R42 PPP1R7
PPP1R8 PPP1R9A PPP1R9B PPP2CA PPP2CB PPP2R1A PPP2R1B PPP2R2A PPP2R2B PPP2R2C PPP2R2D PPP2R3B PPP2R3C PPP2R5A PPP2R5B PPP2R5C PPP2R5D PPP2R5E PPP3CA PPP3CB PPP3CC PPP3R1 PPP3R2 PPP4C PPP4R1
PPP4R2 PPP4R3A PPP4R3B PPP4R3C PPP4R4 PPP5C PPP5D1P PPP6C PPP6R1 PPP6R2 PPP6R3 PPRC1 PPT1 PPT2 PPTC7 PPWD1 PQBP1 PRAC1 PRAC2 PRADC1 PRAF2 PRAG1 PRAME PRAMEF12 PRAMEF18
PRB1 PRB2 PRB4 PRCC PRCD PRCP PRDM1 PRDM10 PRDM11 PRDM12 PRDM13 PRDM14 PRDM15 PRDM16 PRDM2 PRDM4 PRDM5 PRDM6 PRDM7 PRDM8 PRDM9 PRDX2 PRDX5 PRDX6 PREB
PRELID1 PRELID2 PRELID3A PRELID3B PRELP PREP PREPL PREX1 PREX2 PRF1 PRG2 PRG3 PRG4 PRICKLE1 PRICKLE2 PRICKLE4 PRIM1 PRIM2 PRIMA1 PRIMPOL PRKAA1 PRKAA2 PRKAB1 PRKAB2 PRKACA
PRKACB PRKACG PRKAG1 PRKAG2 PRKAG3 PRKAR1A PRKAR1B PRKAR2A PRKAR2B PRKCA PRKCB PRKCD PRKCE PRKCG PRKCH PRKCI PRKCQ PRKCSH PRKCZ PRKD1 PRKD2 PRKD3 PRKDC PRKG1 PRKG2
PRKN PRKRA PRKRIP1 PRL PRLHR PRLR PRM1 PRMT1 PRMT2 PRMT2IP PRMT3 PRMT5 PRMT6 PRMT7 PRMT8 PRMT9 PRND PRNP PRNT PROB1 PROC PROCA1 PROCR PRODH2 PROK1
PROK2 PROKR1 PROKR2 PROM1 PROM2 PROP1 PRORP PROS1 PROSER1 PROSER2 PROSER3 PROX1 PROZ PRP4K PRPF18 PRPF3 PRPF38A PRPF38B PRPF4 PRPF40A PRPF40B PRPF6 PRPH PRPS2 PRPSAP1
PRPSAP2 PRR11 PRR12 PRR13 PRR14 PRR14L PRR15 PRR15L PRR16 PRR18 PRR19 PRR22 PRR23E PRR25 PRR27 PRR29 PRR3 PRR30 PRR33 PRR34 PRR35 PRR36 PRR5 PRR5-ARHGAP8 PRR5L
PRR7 PRR9 PRRC1 PRRC2A PRRC2B PRRC2C PRRG1 PRRG2 PRRG3 PRRG4 PRRT1 PRRT1B PRRT2 PRRT3 PRRT4 PRRX1 PRRX2 PRSS1 PRSS12 PRSS16 PRSS2 PRSS22 PRSS23 PRSS27 PRSS3
PRSS33 PRSS35 PRSS36 PRSS42P PRSS46P PRSS50 PRSS51 PRSS54 PRSS55 PRSS56 PRSS57 PRTFDC1 PRTG PRTN3 PRUNE1 PRUNE2 PRXL2A PRXL2C PSAP PSAPL1 PSAT1 PSCA PSD PSD2 PSD3
PSD4 PSEN1 PSEN2 PSG5 PSIP1 PSKH2 PSMA1 PSMA2 PSMA3 PSMA4 PSMA5 PSMA6 PSMA7 PSMB1 PSMB10 PSMB2 PSMB3 PSMB4 PSMB5 PSMB6 PSMB7 PSMB9 PSMC1 PSMC2 PSMC3
PSMC3IP PSMC4 PSMD1 PSMD10 PSMD11 PSMD12 PSMD13 PSMD14 PSMD2 PSMD3 PSMD4 PSMD5 PSMD6 PSMD7 PSMD8 PSMD9 PSME1 PSME2 PSME3 PSME3IP1 PSME4 PSMG1 PSMG2 PSMG4 PSORS1C1
PSPC1 PSPH PSPN PSRC1 PSTK PSTPIP1 PSTPIP2 PTAR1 PTBP1 PTBP2 PTBP3 PTCD1 PTCD2 PTCD3 PTCH1 PTCH2 PTCHD1 PTCHD4 PTCRA PTDSS1 PTDSS2 PTEN PTER PTF1A PTGDR
PTGDR2 PTGDS PTGER1 PTGER2 PTGER3 PTGER4 PTGES PTGES2 PTGES3 PTGES3L PTGFR PTGFRN PTGIR PTGIS PTGR1 PTGR2 PTGR3 PTGS1 PTGS2 PTH1R PTH2 PTH2R PTHLH PTK2 PTK2B
PTK6 PTK7 PTMA PTMS PTN PTOV1 PTP4A1 PTP4A2 PTP4A3 PTPA PTPDC1 PTPMT1 PTPN1 PTPN12 PTPN13 PTPN14 PTPN18 PTPN21 PTPN22 PTPN23 PTPN3 PTPN4 PTPN5 PTPN6 PTPN7
PTPN9 PTPRA PTPRB PTPRC PTPRD PTPRE PTPRF PTPRG PTPRH PTPRJ PTPRM PTPRN PTPRN2 PTPRO PTPRR PTPRS PTPRT PTPRU PTPRZ1 PTRH2 PTS PTTG1IP PTX3 PUDP PUF60
PUM1 PUM2 PUM3 PURA PURB PURG PUS1 PUS10 PUS3 PUS7 PUS7L PUSL1 PVALB PVALEF PVR PWP1 PWWP2A PWWP2B PWWP3A PWWP3B PXDC1 PXDN PXDNL PXK PXMP2
PXMP4 PXN PXT1 PXYLP1 PYCARD PYCR1 PYCR2 PYDC1 PYDC2 PYGB PYGL PYGM PYGO1 PYGO2 PYHIN1 PYROXD1 PYROXD2 PYURF PYY PZP QARS1 QDPR QKI QPCT QPCTL
QPRT QRFP QRFPR QRICH1 QRSL1 QSER1 QSOX1 QSOX2 QTGAL QTMAN QTRT1 QTRT2 R3HCC1 R3HCC1L R3HDM1 R3HDM2 R3HDM4 R3HDML RAB10 RAB11A RAB11B RAB11FIP1 RAB11FIP2 RAB11FIP3 RAB11FIP4
RAB11FIP5 RAB12 RAB13 RAB15 RAB17 RAB18 RAB19 RAB1A RAB1B RAB20 RAB21 RAB23 RAB24 RAB25 RAB26 RAB27A RAB27B RAB28 RAB29 RAB2A RAB2B RAB30 RAB31 RAB32 RAB33A
RAB33B RAB34 RAB35 RAB37 RAB38 RAB39A RAB39B RAB3A RAB3B RAB3C RAB3D RAB3GAP1 RAB3GAP2 RAB3IL1 RAB3IP RAB40B RAB40C RAB42 RAB43 RAB44 RAB4A RAB4B RAB5A RAB5IF RAB6A
RAB6B RAB6C RAB6D RAB7A RAB7B RAB8A RAB8B RAB9B RABEP1 RABEPK RABGAP1L RABGEF1 RABGGTA RABGGTB RABIF RABL2B RABL3 RABL6 RAC2 RAC3 RACGAP1 RACK1 RAD1 RAD17 RAD18
RAD21 RAD21L1 RAD23A RAD23B RAD50 RAD51 RAD51AP1 RAD51AP2 RAD51B RAD51C RAD51D RAD52 RAD54B RAD54L RAD54L2 RAD9A RAD9B RADIL RAE1 RAET1E RAET1G RAET1L RAF1 RAG1 RAG2
RAI1 RAI14 RAI2 RALA RALB RALBP1 RALGAPA1 RALGAPA2 RALGAPB RALGDS RALGPS1 RALGPS2 RALYL RAMAC RAMP1 RAMP2 RAMP3 RAN RANBP10 RANBP17 RANBP2 RANBP3 RANBP3L RANBP6 RANBP9
RANGAP1 RANGRF RAP1A RAP1B RAP1GAP RAP1GAP2 RAP1GDS1 RAP2A RAP2B RAPGEF2 RAPGEF3 RAPGEF4 RAPGEF5 RAPGEF6 RAPGEFL1 RAPH1 RARA RARB RARG RARRES1 RARRES2 RARS1 RARS2 RASA1 RASA2
RASA3 RASAL1 RASAL2 RASAL3 RASD1 RASD2 RASEF RASGEF1A RASGEF1B RASGEF1C RASGRF1 RASGRF2 RASGRP1 RASGRP2 RASGRP3 RASGRP4 RASIP1 RASL10A RASL10B RASL11A RASL11B RASL12 RASSF1 RASSF10 RASSF2
RASSF4 RASSF5 RASSF6 RASSF7 RASSF8 RAVER1 RAVER2 RAX RB1 RBAK RBBP4 RBBP5 RBBP6 RBBP7 RBBP8 RBBP8NL RBBP9 RBCK1 RBFA RBFOX1 RBFOX2 RBFOX3 RBIS RBKS RBL1
RBM11 RBM12B RBM14 RBM15 RBM15B RBM17 RBM18 RBM19 RBM20 RBM22 RBM23 RBM24 RBM25 RBM26 RBM27 RBM28 RBM33 RBM34 RBM38 RBM39 RBM4 RBM42 RBM43 RBM44 RBM45
RBM46 RBM47 RBM48 RBM4B RBM5 RBM6 RBM7 RBM8A RBMS1 RBMS3 RBMX2 RBMXL1 RBMXL2 RBP1 RBP2 RBP4 RBP5 RBP7 RBPJ RBPJL RBPMS RBPMS2 RBSN RBX1 RC3H1
RC3H2 RCAN1 RCAN2 RCAN3 RCBTB1 RCC1 RCC2 RCCD1 RCHY1 RCL1 RCN1 RCN2 RCOR1 RCOR2 RCOR3 RCSD1 RCVRN RD3 RD3L RDH10 RDH13 RDH14 RDH5 RDH8 RDM1
RDX REC114 REC8 RECQL RECQL4 RECQL5 REDIC1 REELD1 REEP1 REEP2 REEP3 REEP4 REEP5 REEP6 REG1A REG1B REG3G REL RELA RELCH RELL1 RELL2 RELN RELT REM1
REM2 REN REP15 REPIN1 REPS1 REPS2 RER1 RERE RERG RERGL RESF1 RESP18 REST RET RETN RETREG1 RETREG2 RETSAT REV1 REV3L REX1BD REXO1 REXO2 REXO4 REXO5
RFC1 RFC2 RFC4 RFESD RFFL RFK RFLNA RFNG RFPL1 RFPL2 RFPL3 RFPL3S RFTN1 RFTN2 RFWD3 RFX1 RFX2 RFX3 RFX4 RFX5 RFX6 RFX7 RFX8 RFXANK RFXAP
RGCC RGL1 RGL3 RGMA RGMB RGN RGPD8 RGR RGS1 RGS10 RGS11 RGS12 RGS13 RGS14 RGS16 RGS17 RGS19 RGS2 RGS20 RGS21 RGS22 RGS3 RGS4 RGS5 RGS6
RGS7 RGS7BP RGS8 RGS9 RGS9BP RGSL1 RHBDD1 RHBDD2 RHBDD3 RHBDF1 RHBDF2 RHBDL1 RHBDL2 RHBDL3 RHBG RHCE RHCG RHEB RHEBL1 RHEX RHOA RHOB RHOBTB1 RHOBTB2 RHOBTB3
RHOC RHOD RHOF RHOG RHOH RHOJ RHOQ RHOT1 RHOT2 RHOU RHOV RHPN1 RHPN2 RIBC1 RIBC2 RIC1 RIC3 RIC8A RIC8B RICTOR RIDA RIF1 RIGI RIIAD1 RILP
RILPL1 RILPL2 RIMBP2 RIMKLA RIMKLB RIMOC1 RIMS1 RIMS2 RIMS3 RIMS4 RIN1 RIN2 RIN3 RING1 RINL RINT1 RIOK1 RIOK2 RIOK3 RIOX1 RIOX2 RIPK1 RIPK2 RIPK3 RIPK4
RIPOR1 RIPOR2 RIPOR3 RIPPLY2 RIPPLY3 RIT1 RITA1 RLBP1 RLF RLIG1 RLIM RLN1 RLN2 RLN3 RMC1 RMDN1 RMDN2 RMDN3 RMI1 RMND1 RMND5A RMND5B RMP64 RNASE1 RNASE10
RNASE11 RNASE12 RNASE13 RNASE2 RNASE3 RNASE4 RNASE6 RNASE9 RNASEH1 RNASEH2A RNASEH2B RNASEK RNASEK-C17orf49 RNASEL RNASET2 RND1 RND2 RND3 RNF10 RNF103 RNF11 RNF111 RNF113A RNF115 RNF121
RNF122 RNF125 RNF126 RNF128 RNF13 RNF130 RNF135 RNF138 RNF139 RNF141 RNF144A RNF144B RNF145 RNF146 RNF149 RNF150 RNF151 RNF152 RNF157 RNF166 RNF167 RNF168 RNF169 RNF170 RNF175
RNF180 RNF181 RNF182 RNF183 RNF185 RNF186 RNF187 RNF19A RNF19B RNF2 RNF20 RNF207 RNF208 RNF212 RNF212B RNF213 RNF214 RNF215 RNF216 RNF217 RNF220 RNF222 RNF223 RNF224 RNF225
RNF227 RNF24 RNF25 RNF26 RNF31 RNF32 RNF34 RNF38 RNF39 RNF4 RNF40 RNF41 RNF43 RNF44 RNF6 RNF8 RNFT1 RNFT2 RNGTT RNH1 RNLS RNMT RNPC3 RNPEP RNPEPL1
RNPS1 RO60 ROBO1 ROBO2 ROBO3 ROBO4 ROCK1 ROCK2 ROGDI ROMO1 ROPN1 ROPN1B ROPN1L ROR1 ROR2 RORA RORB RORC RP1 RP1L1 RP2 RP9 RPA1 RPA2 RPAIN
RPAP1 RPAP2 RPEL1 RPF1 RPF2 RPGR RPGRIP1 RPGRIP1L RPH3A RPH3AL RPIA RPL10 RPL10A RPL10L RPL11 RPL12 RPL13 RPL13A RPL14 RPL15 RPL17 RPL17-C18orf32 RPL18A RPL19 RPL21
RPL22 RPL22L1 RPL23 RPL23A RPL24 RPL26 RPL26L1 RPL27 RPL27A RPL28 RPL29 RPL3 RPL31 RPL32 RPL34 RPL35 RPL35A RPL36A RPL36A-HNRNPH2 RPL36AL RPL37 RPL37A RPL38 RPL39 RPL3L
RPL4 RPL5 RPL6 RPL7 RPL7A RPL7L1 RPL8 RPL9 RPLP0 RPLP1 RPLP2 RPN1 RPN2 RPP14 RPP25 RPP25L RPP30 RPP38 RPP40 RPRD1A RPRD1B RPRD2 RPRM RPRML RPS10
RPS10-NUDT3 RPS11 RPS12 RPS13 RPS14 RPS15 RPS15A RPS16 RPS17 RPS19 RPS19BP1 RPS2 RPS20 RPS21 RPS23 RPS24 RPS25 RPS27 RPS27A RPS29 RPS3 RPS3A RPS5 RPS6 RPS6KA1
RPS6KA2 RPS6KA3 RPS6KA4 RPS6KA5 RPS6KA6 RPS6KB1 RPS6KB2 RPS6KC1 RPS6KL1 RPS7 RPS8 RPSA RPTN RPTOR RPUSD1 RPUSD2 RPUSD3 RPUSD4 RRAD RRAGA RRAGC RRAGD RRAS RRAS2 RRBP1
RREB1 RRM1 RRM2 RRM2B RRP1 RRP12 RRP15 RRP1B RRP36 RRP7A RRP8 RRP9 RRS1 RSAD1 RSAD2 RSBN1 RSBN1L RSF1 RSL1D1 RSL24D1 RSPH1 RSPH14 RSPH3 RSPH4A RSPH6A
RSPO1 RSPO2 RSPO3 RSPO4 RSPRY1 RSRC1 RSRC2 RSRP1 RSU1 RTBDN RTCA RTCB RTEL1-TNFRSF6B RTF1 RTF2 RTKN RTKN2 RTL1 RTL10 RTL5 RTL8A RTN1 RTN2 RTN3 RTN4
RTN4IP1 RTN4R RTN4RL1 RTN4RL2 RTP1 RTP2 RTP3 RTP5 RTRAF RTTN RUBCN RUBCNL RUFY1 RUFY2 RUFY3 RUFY4 RUMY1 RUMY2 RUNDC1 RUNDC3A RUNDC3B RUNX1 RUNX1T1 RUNX2 RUNX3
RUSC1 RUSC2 RUSF1 RUVBL1 RWDD1 RWDD2A RWDD3 RWDD4 RXFP1 RXFP3 RXFP4 RXRA RXRG RXYLT1 RYBP RYK RYR1 RYR2 RYR3 S100A1 S100A10 S100A11 S100A12 S100A13 S100A16
S100A2 S100A3 S100A5 S100A6 S100A7 S100A7A S100A7P3 S100A8 S100A9 S100PBP S1PR1 S1PR2 S1PR3 S1PR4 S1PR5 SAA1 SAA4 SAAL1 SAC3D1 SACK1B SACK1D SACK1E SACK1F SACK1H SACM1L
SAG SALL1 SALL2 SALL3 SALL4 SAMD10 SAMD11 SAMD12 SAMD13 SAMD14 SAMD3 SAMD4A SAMD4B SAMD5 SAMD7 SAMD8 SAMHD1 SAMM50 SAMTOR SANBR SAP130 SAP18 SAP30 SAP30BP SAP30L
SAR1A SAR1B SARAF SARDH SARM1 SARNP SARS1 SARS2 SART1 SART3 SASH1 SASH3 SASS6 SAT1 SATB1 SATB2 SATL1 SAV1 SAXO1 SAXO2 SAXO4 SAXO5 SAXO6 SAYSD1 SBF2
SBK1 SBK3 SBNO1 SBNO2 SBSN SBSPON SC5D SCAF1 SCAF11 SCAF4 SCAF8 SCAI SCAMP1 SCAMP2 SCAMP3 SCAMP4 SCAMP5 SCAND1 SCAND3 SCAP SCAPER SCARA3 SCARA5 SCARB1 SCARB2
SCARF2 SCCPDH SCD SCD5 SCFD1 SCFD2 SCG2 SCG5 SCGB1A1 SCGB1D1 SCGB1D4 SCGB2A1 SCGB2A2 SCGB2B2 SCGB3A1 SCGB3A2 SCGN SCHIP1 SCIMP SCIN SCLT1 SCLY SCMH1 SCML2 SCML4
SCN10A SCN11A SCN1A SCN1B SCN2A SCN2B SCN3A SCN3B SCN4A SCN4B SCN5A SCN7A SCN8A SCN9A SCNM1 SCNN1B SCNN1G SCO2 SCOC SCP2 SCPEP1 SCRIB SCRN1 SCRN2 SCRN3
SCRT1 SCRT2 SCT SCTR SCUBE1 SCUBE2 SCUBE3 SCYGR3 SCYGR4 SCYL1 SCYL2 SDAD1 SDC1 SDC2 SDC3 SDC4 SDCBP SDCCAG8 SDE2 SDF2 SDF2L1 SDF4 SDHA SDHAF1 SDHAF2
SDHAF3 SDHAF4 SDHB SDHC SDHD SDK1 SDK2 SDR16C5 SDR42E1 SDR9C7 SDS SDSL SEC11A SEC11C SEC13 SEC14L1 SEC14L2 SEC14L3 SEC14L4 SEC14L5 SEC14L6 SEC16A SEC16B SEC22A SEC22B
SEC22C SEC23A SEC23B SEC23IP SEC24A SEC24B SEC24C SEC24D SEC31A SEC31B SEC61A1 SEC61A2 SEC61B SEC61G SEC62 SEC63 SECISBP2 SECISBP2L SECTM1 SEL1L SEL1L2 SEL1L3 SELE SELENBP1 SELENOF
SELENOH SELENOI SELENOK SELENOM SELENON SELENOO SELENOP SELENOS SELENOV SELENOW SELL SELP SEM1 SEMA3A SEMA3B SEMA3C SEMA3D SEMA3E SEMA3F SEMA4A SEMA4C SEMA4D SEMA4F SEMA5A SEMA5B
SEMA6A SEMA6B SEMA6C SEMA6D SEMA7A SEMG1 SEMG2 SENP1 SENP2 SENP3 SENP3-EIF4A1 SENP5 SENP6 SENP7 SENP8 SEPHS1 SEPHS2 SEPSECS SEPTIN1 SEPTIN10 SEPTIN11 SEPTIN2 SEPTIN3 SEPTIN4 SEPTIN5
SEPTIN6 SEPTIN7 SEPTIN8 SEPTIN9 SERAC1 SERBP1 SERF2 SERGEF SERHL2 SERINC1 SERINC2 SERINC3 SERINC4 SERINC5 SERP1 SERP2 SERPINA1 SERPINA10 SERPINA11 SERPINA12 SERPINA4 SERPINA5 SERPINA6 SERPINA9 SERPINB12
SERPINB13 SERPINB2 SERPINB6 SERPINB9 SERPIND1 SERPINE1 SERPINE2 SERPING1 SERPINH1 SERPINI1 SERPINI2 SERTAD1 SERTAD2 SERTAD3 SERTAD4 SERTM1 SESN1 SESN2 SESN3 SESTD1 SET SETBP1 SETD1A SETD1B SETD2
SETD3 SETD4 SETD5 SETD6 SETD7 SETD9 SETDB1 SETDB2 SETMAR SETX SEZ6 SEZ6L SEZ6L2 SF1 SF3A1 SF3A2 SF3A3 SF3B1 SF3B2 SF3B3 SF3B4 SF3B5 SF3B6 SFMBT1 SFMBT2
SFN SFPQ SFR1 SFRP1 SFRP2 SFRP4 SFRP5 SFSWAP SFT2D1 SFT2D2 SFT2D3 SFTA2 SFTA3 SFTPA1 SFTPA2 SFTPC SFTPD SFXN1 SFXN2 SFXN3 SFXN4 SFXN5 SGCB SGCE SGCG
SGCZ SGF29 SGIP1 SGK1 SGK3 SGMS1 SGMS2 SGO1 SGO2 SGPL1 SGPP1 SGPP2 SGSH SGSM1 SGSM2 SGSM3 SGTA SGTB SH2B1 SH2B2 SH2B3 SH2D1B SH2D2A SH2D3A SH2D3C
SH2D4A SH2D4B SH2D5 SH2D6 SH2D7 SH3BGR SH3BGRL2 SH3BGRL3 SH3BP1 SH3BP2 SH3BP4 SH3BP5 SH3BP5L SH3D19 SH3GL2 SH3GL3 SH3GLB1 SH3GLB2 SH3KBP1 SH3PXD2A SH3PXD2B SH3RF1 SH3RF2 SH3RF3 SH3TC2
SH3YL1 SHANK1 SHANK2 SHANK3 SHARPIN SHB SHBG SHC1 SHC2 SHC3 SHC4 SHCBP1 SHCBP1L SHD SHE SHF SHFL SHH SHISA2 SHISA3 SHISA4 SHISA6 SHISA7 SHISA8 SHISA9
SHISAL1 SHISAL2A SHISAL2B SHKBP1 SHLD1 SHLD2 SHLD3 SHMT1 SHMT2 SHOC2 SHOX SHOX2 SHPK SHPRH SHQ1 SHROOM1 SHROOM2 SHROOM3 SHTN1 SI SIAE SIAH2 SIAH3 SIDT1 SIDT2
